# DNMT3L (DNA methyltransferase 3 like)

Organism: Homo sapiens
Source: TFLink, small-scale evidence

Targets (1):
- TDG (thymine DNA glycosylase): inferred by curator [TRRUST]; PMID 20428781, 29087512
